Organism: Sus scrofa
Source: Gene Ontology annotations
Aspect: biological process
Evidence codes: IEA electronic annotation

Genes annotated directly (2):
- RNF112 (ring finger protein 112): involved in, IEA
- XRCC1 (X-ray repair cross complementing 1): involved in, IEA

Further genes annotated to more specific terms (3):
APOA4, DAPK1, MGST1

GO term: response to hydroperoxide
Any process that results in a change in state or activity of a cell or an organism (in terms of movement, secretion, enzyme production, gene expression, etc.) as a result of a hydroperoxide stimulus. Hydroperoxides are monosubstitution products of hydrogen peroxide, HOOH.
Identifier: GO:0033194
Parent terms: is a response to oxidative stress; is a response to oxygen-containing compound
Child terms with annotated genes: response to lipid hydroperoxide (2); cellular response to hydroperoxide (2)
